YAP1 (Yes1 associated transcriptional regulator) (part 2 of 6)
Homo sapiens, GTRD 20.06

Method: at least one ChIP-seq meta-cluster of the factor in the promoter, -1000 to +100 bp from the transcription start site

Bound genes, continued:
ZNF644, B2M, FAM234B, TMC2, DDX47, EIF2B5, ASS1, SULT6B1, ENSG00000275784, AP003306.2, PFKL, MRPL46, DOT1L, CMPK1P2, ENSG00000278572, BCKDHB, ERG, PATL1, COA1, CHCHD1, DMAC2L, ODC1, ENSG00000223635, VPS13D, ARAP3,
ETFRF1, TRAJ7, HNRNPF, NAE1, ENSG00000256083, SF3B1, DUSP12, EVL, XRCC4, ENSG00000273272, NOLC1, RSBN1, MORC4, NEK11, ACSL6, KLF4, MTO1, MLXIPL, VAC14, SMPD1, ATXN2L, NKX6-1, PELI2, ORC6, ELP3,
ZNF302, ENSG00000275386, SLC7A10, ENSG00000272645, CYP2B7P, ITGB5, MIR200CHG, ENSA, IPO9, GABRA1, ENSG00000228477, CFAP298, RAP1GAP2, PARP10, PDE4B, DYRK3-AS1, FLII, AL121890.5, ZNHIT2, STEAP4, ZC3H7A, LZTS2, CA12, CHIA, LHX9,
ENSG00000281162, MKRN1, SF3B2, TUBG2, BMP2K-DT, ENSG00000271857, MAP6D1, RNF181, HAR1B, PITX1, CEPT1, C2orf68, TSSK6, DDX10P2, AL592166.1, HOXD3, AL662791.1, SERPINA12, WTIP, EPHA4, PI3, ENSG00000237259, ETV1, RING1, SMDT1,
PNPO, MT-TW, TMCC3, RPS15AP30, UBP1, SNIP1, ZEB2, LAMA5, RN7SL688P, POLG2, SNX5, PLAGL2, CRB1, MED20, ENSG00000226864, POU2F3, BBS2, RUMY1, RPL7AP82, H2BP3, PGC, MRI1, PIDD1, ARHGEF7, ZNF708,
MRTO4, C6orf141, ST3GAL3, MED24, SAMD10, NR4A3, C10orf143, LINC02243, MIR4787, APC2, ENSG00000224579, EDEM3, ENSG00000275674, CUEDC2, RPL21P92, RGMB-AS1, CDH11, RNF130, ZMAT5, PRR3, PTPDC1, C2orf92, MYO1B-AS1, AL355490.2, FAM169A,
AC012358.3, GNA12, MIR5708, ZNF219, CNTNAP1, KIF5C, GTF2IP12, ENSG00000229559, HOXA6, BX323046.1, EXOC6B, MIR378D2HG, ENSG00000262583, DLG1, MTHFD2, RPL14, ENSG00000253882, SMC2, AC254633.1, CERK, LURAP1L-AS1, APPBP2, EIF1AD, LPAL2, POFUT3,
GALNT7, AC068580.1, CKAP2, MIR27A, KMT5C, AC008608.2, RRM2, SHISA5, ZIK1, LOC100996660, PRPF39, STXBP2, AL139384.2, AL137856.1, PRMT2, SPPL2B, ENSG00000274798, ACVR2A, USP11, TIMM10B, AURKA, TBC1D23, CEP112, CHRNA1, BICC1,
BAHCC1, RNF41, PCBD1, ADAMTS12, RAD51D, PRRC1, NDUFAF6, ST6GAL1, AL158847.1, SPMIP4, SEC24A, GDAP2, MCF2L2, DDX11, SSNA1, UQCRBP2, TUBGCP2, CHAC1, ENSG00000231441, ENSG00000234636, ALDH1A2, NUP50-DT, ANO6, DST, H2AC10P,
LOC124900203, CACYBP, AC011591.1, AP006623.1, ACTG1P15, DNASE1L1, AC010735.2, ENSG00000258685, CDH23-AS1, ECT2, EDNRA, RN7SKP122, AFTPH, GS1-24F4.2, DDX60L, ATP8B4, LOC100507053, TUBE1, MYBBP1A, ATXN7L1, RNU6-554P, A4GALT, PPP1R13B, ENSG00000228340, BIRC6,
TOP2A, FIGNL1, AC108097.1, ARHGEF38, SLC44A2, TXNRD1, CASP2, PITHD1, AC090527.3, GPD2, CSPP1, HOXA5, LINC02742, SLC10A4, ZDHHC7, LRCH1, AASS, PIGP, SRPK3, CISD2, PDCD6, WASL-DT, AC147651.3, GNL3, REXO1,
ENTPD7, PLPPR2, GADD45A, CYGB, ENSG00000272916, MAP7D2, ENSG00000275634, ARRDC1-AS1, DENND10, ENSG00000237728, SESN1, SPATA20, RAB40B, TMEM246-AS1, SMIM19, RHCE, CYTH3, ARHGEF11, SH3KBP1, TOMM22, IL17B, LOC101927259, UQCR10, SCN4B, GRM8,
MNT, LINC02643, ZNF497, LINC03017, SLC35B3, NDUFB8, GTF3C4, ZDHHC3, ENSG00000236944, UBE2F-SCLY, SFI1, MIR548H3, AC073263.1, RN7SL41P, P3H2-AS1, SVIL-AS1, TIMM8A, ENSG00000236591, EPC2, HK1, LINC01429, TUSC2, APPL1, MRPL44, ZNF419,
S100A8, DCTN3, TANK, ZBTB41, STON1-GTF2A1L, SPOP, ENTPD6, IFT57, VPS50, SFXN2, RNF19A, FGFR2, CAMK1G, MCM2, AIDA, CRCP, TBX18, SLC38A1, EVPLL, KRT14, MIR3180-4, AC090617.3, RO60, IDS, TMEM169,
ENSG00000272410, METTL14-DT, UBE4B, ENSG00000228175, ITGB8-AS1, UBLCP1, SERPINE2, AXIN2, PKN2, TGIF2, ENSG00000278106, SUDS3, CCNB1, HLCS-AS1, ARFRP1, AZIN1, CEBPG, SLC41A3-AS1, TP53BP2, ABRA, MIER1, GTF3C6, THG1L, CDK11A, SNORD59A,
POLR2C, ILF2, CYB5B, PLTP, MTBP, AL034428.1, ADK, JUNB, ST3GAL4, AP2A2, OGA, APH1B, TAMM41, SHARPIN, LAMB2, AC233728.1, ENSG00000260498, S100A1, LINC02200, CYB5R2, CUX2, CEBPB-AS1, SRGAP3, ENSG00000230739, ENSG00000230769,
ARK2C, PDZK1IP1, GTF2F2, NSUN4, PGM3, LY6S-AS1, TRIP13, CROCCP1, SH2B2, PSMD13, MT-TI, ENSG00000246982, HDAC7, MIR1470, HBEGF, ASAP1, MIR193A, DPP6, UROD, RBIS, AL355001.2, ITSN1, DUSP23, LRP11, RALB,
SLC22A15, NGEF, AL136298.1, ALDH7A1, MSMO1, ROBO1, AGT, PIK3R2, ENSG00000226465, RNA5SP90, RBL1, LOC105369885, ENSG00000139323, GAS7, FSTL3, SLC25A23, AC092807.3, HECTD2, CDKL2, AC243585.2, LEFTY1, PPDPF, ENSG00000228737, ENSG00000144455, ZC3H3,
CAVIN3, RCC1L, WDR27, C1QTNF1-AS1, SEC63, PPFIBP1, NKRF, ENSG00000229906, TM9SF1, MIR323A, LRRC4, SMC3, ANGPTL4, DYNLL1, PCYT1A, PCLAF, VPS35L, OSBP2, MICB, SMYD3, AL732292.2, TOR1A, AP3S2, FAM131B-AS2, FBXW7,
AC022509.4, YARS1, MOCS2, ENSG00000231747, CAMK2G, LDAF1, METTL21A, AC017006.1, NANOS3, AP005273.1, ENSG00000256966, DEK, SRGAP2B, GANC, PSMA1, ZNF30, AL583722.1, ENSG00000258677, PHLPP1, CCDC137, CCDC192, HERPUD2-AS1, RBM15B, ROSSALIND, SLC35C1,
THAP9, SSTR1, GPA33, TAF2, MGME1, SEC62, DHX15, TPM1, CERCAM, CACUL1, TRIM17, RBM28, ENSG00000278993, THRB, IPO8, AC233266.2, FKBP5, EIF3F, GSR, BDP1, ZC3H11A, MIR4530, PHLDA1, AL138895.1, ZFHX3-AS1,
AKAP1-DT, GABBR2, TXNDC15, SEM1, PRRC2A, SLEAR, POLB, SLC1A1, PDRG1, HIVEP1, C11orf58, ZNF79, C5orf46, LRRC46, ZSCAN26, ENSG00000282527, UNC13B, ENSG00000277653, DARS1-AS1, AC010632.1, LRRC15, ENSG00000273297, CSTF3-DT, KIAA1671, ATP1B1,
POLR3E, SPATA31J1, WASHC2FP, TKT, RPL13A, CREBZF, DCLRE1A, KRT13, EDRF1-DT, RN7SL18P, RPUSD3, ENOPH1, JAZF1, CP, NCK1, RN7SL824P, SNHG29, ENSG00000263627, ZFAT, ZNF19, PSMF1, LCT-AS1, STOM, C16orf95, AQP5,
IFT70B, ENSG00000223714, YAE1-DT, TOGARAM1, ENSG00000148362, C1orf198, POLG, ATP2B4, BOP1, PRELID3A, THNSL2, AC068134.2, HOOK3, ENSG00000265342, MRPL1, LMCD1, ENSG00000231802, ENSG00000272677, BLTP1, LOC101926907, SQLE, TAP1, RNU6-796P, ATP1A3, AC053503.5,
KIFC1, ENSG00000258851, ENPP5, AL590787.1, ALDH18A1, EFCAB6, SGK3, RAC1, FGF1, TRIM29, LINC00964, LRRC73, LOC100420879, B4GALT5, CYB5D2, AC005280.1, NPDC1, SNORD45C, ENSG00000258440, THOC5, RPTOR, AC005625.1, NRAD1, GRPR, KCNK5,
PALLD, POLD4, MAST4, HNRNPUL2, RBM38, LOC124904917, RXYLT1-AS1, AC026471.4, IDH3A, ASAH1, CLTB, WDR37, ENSG00000237945, GPR160, ZNF793, SMOX, TMED10, SMAD2, EAF1, ZNF614, ENSG00000279859, ENSG00000230084, BIVM, ENSG00000221562, PAFAH1B3,
ARHGAP5, RASA1, IFT38, LINC00589, ENSG00000256073, ZNF789, MTA2, ENSG00000229970, TMEM92, ALOXE3, PRCD, RPLP0, PLEKHG4, DRC1, AC073896.4, LNC-LBCS, DXO, ENSG00000225347, ENSG00000255045, FZR1, DIABLO, ADCK1, CFAP100, ZKSCAN8, SETD5,
SNHG26, ENSG00000283208, LOC101929488, PDE4C, TREML1, PARP9, ENSG00000274430, RGS17, FAM47E-STBD1, PDLIM3, LINC02502, MTND4LP24, CGA, NEK3, RLIG1, MAP3K10, ENSG00000228007, MIA3, ARMCX5-GPRASP2, TSEN15, LURAP1L, CDC16, AC133550.3, RPS14, ENSG00000279140,
RNU2-17P, ZEB2-AS1, IFT52, SYBU, FBXO41, MBD2, ENSG00000271361, REN, HOXB2, RAB1A, ENSG00000263370, MAP1B, ENSG00000250900, ENSG00000248740, PSMA2, ENSG00000204860, CRIP2, CIB2, RASGRP4, OTUD6B-AS1, TRAPPC14, LINC02790, RPS13P6, ZYX, ENSG00000237645,
YWHAE, ENSG00000275646, NDUFAF7, MEF2C-AS2, BUD31, TEF, MAEA, PISD, MTMR9, MCM5, VPS13A, ACBD3, ENSG00000276087, PPP3CA-DT, UBL7, LAMP1, RN7SKP235, SENP8, ELFN2, PTPRE, IQCH-AS1, FOXRED1, BCL11A, AFAP1L1, MRPS34,
MAP3K4, AC068473.5, TOB1-AS1, LEMD1, ECI2, OLFM2, ZNF527, RNF2, ATP11C, MED13, FSIP2, TGM4, ENSG00000227585, CARS2, WNK3, SMYD2, ELAC2, SLC25A45, C2orf42, MEX3C, ENSG00000266959, MED14, SPACA6, ZBTB20, ENSG00000221990,
AC007029.1, AC093249.2, DUSP22, AL162386.2, PALS1, KRT5, DLG5, SOCS3, RNVU1-3, SORD, ENSG00000272663, SUCLG1, TAB1, RPP30, AC005606.1, AC120498.9, MAPRE3, RNU1-1, BUD13-DT, DPY19L4, LOC127814295, SPATA18, AMIGO1, RN7SKP103, SNX1,
PRH1-PRR4, ENSG00000232022, TMED7-TICAM2, RGS5, GMDS, ENSG00000225446, ENSG00000237054, SRCIN1, LINC00707, ENSG00000228639, PODXL, TRPV2, RNVU1-14, IER2, MIP, FLG-AS1, PCDHB1-AS1, ANKRD11-AS2, NPM1, KMT5B, SLC41A3, OSBPL7, AIP, CFAP58, LINC01128,
S100A10, KIAA0040, KIF23-AS1, PRPF39-DT, CYP46A1, AP005436.1, CNPY1, TMBIM1, MRPS33, TCF3, CCDC12, MRM1, RPS2P47, ROCK1, VDR, NRBP1, KLHL38, AC100778.3, RIOK3, ANKIB1, NAA25, STIP1, FGF5, AGA, ASXL1,
RN7SKP11, MTERF2, INTS3, STAM-DT, TRIM28, SUCLG2-DT, USPL1, KRTAP20-1, GLRX, SMC4, FAM227A, BOLA1, LAMC2, EEA1, KMT2C, NUF2, ZNF165, PSCA, REXO2, ENSG00000259467, TAF1A-AS1, ITGB2, ENSG00000251583, LINC01111, GAS2,
TRBJ2-2P, DEPDC7, BRINP2, DNAJB11, ZNF738, AC074031.1, HRK, CCDC88C-DT, TCP1, RECQL4, KCNK18, RBM12B, DDX42, CYLD-AS1, ATG9A, SNAPC3, ENSG00000254010, TSFM, ROCK1P1, METTL14, COX7A2, AC092675.1, C10orf95-AS1, ZNF444, ZBTB45,
RWDD3-DT, F2RL2, PDE4DIPP6, SCRN2, GUSBP11, SH3PXD2A-AS1, BTG2-DT, AMMECR1, ENSG00000111780, LINC01944, CFAP61, KIF23, AEBP2, KRIT1, TBCEL, LOC124905290, ENSG00000229473, BAHD1, PPP1R13B-DT, TMEM9, ISCA1, CDS1, INVS, IPO4, SLC1A3,
UGT1A6, MIR4634, SPATA31G1, SNAI1, SLC18B1, AP4S1, ZNF516-DT, CREB3L4, EOMES, COL13A1, SGMS2, CCL3, ENSG00000224260, COX5A, SPEN, PYDC2, ENSG00000223503, FAM229B, HMGCL, WDR70, HSPA1A, PLEKHA7, ANAPC4, MROH6, TEAD4,
THBS3-AS1, ARRDC1, NMRAL1, PPP2R1B, AL162151.1, AC084398.2, L2HGDH, BORA, ENSG00000256717, CLASP1, KRT26, VIM-AS1, UVRAG, ENSG00000271741, PLLP, MIR375, NSG2, SUSD4, ZNF45, CGB7, SLC25A3, ETFDH, SENP3, SNHG32, CDIN1,
SF3A1, GOT1, H2AC17, AC009126.1, SIGLEC7, AL161909.2, BAZ1B, JOSD1, LDHA, MIR130AHG, BANP, LINC01356, H2AC6, ANKRD42-DT, RPL7AP4, CIAPIN1, RFWD3, CCNA1, PCNX2, ATXN7, AC011462.4, ENSG00000240759, MIR550B2, NXPE3, EWSAT1,
MAPK9, RNU4-73P, CRIM1, SLC7A11-AS1, ZNF26, CGGBP1, PIM1, ACAP3, PSD3-AS1, SLC61A1, RUSC1, GOT2, LINC01778, DBF4B, TIPARP, HLA-DRB6, ENSG00000226040, MIR1288, GORAB, TAB2, TOPBP1, LINC03041, EMC3, FBXO27, ZNF230,
UBE2V2, MTHFD1, HIPK1, SREBF2, VPS9D1, USP44, URGCP, ENSG00000280215, LINC00240, CCDC66, RGS9BP, HRAT17, ZNF692-DT, CNN1, VGLL3, EML3, AC026691.1, IGKV2D-40, ZPR1, ENSG00000225979, SV2B, ERF, SCAANT1, AC134682.1, TMEM217,
PABIR3, TRIM4, RNF212, HMGB1, MSH3, RAPGEF3, USP22, MT-TL1, ZNF37A, ZWILCH, AP4B1, CAMSAP1, ZNF354A, LINC00365, MAP4, DNAAF11, ZNF341, ENSG00000280032, PPP1R8, AC012363.1, BDNF, H2BC11, ADAT1, PHF23, ENSG00000279635,
RRM1, SMURF2, ZNF214, SELENOO, ENSG00000229112, METTL13, MCAT, CHCHD7, SUPT16H, LOC101929269, SMARCD3, CHTF8, ENSG00000263212, RPP40, IRF2-DT, HOXB9, PTPN23-DT, ENSG00000273345, BDKRB1, VPS52, AC092687.2, ENSG00000179038, DLGAP4, C2CD4C, PHRF1,
DAZAP1, ENSG00000270084, COPB2, TMBIM6, PHF14, ENSG00000279198, P4HA2, PTPRM, TRIP4, TERB2, VPS36, KIF15, ENSG00000270612, LINC00339, AQR, PEX19, TXN, SEH1L, CTSS, U47924.2, MIER2, HPS4, MACROH2A1, BET1, NDUFB6,
FAM3C, AC009148.1, ADGRL1-AS1, NDUFV3, FNBP4, ENSG00000230098, PRDM11, ZFHX3, GYG2P2, TRAPPC8, ENSG00000258704, AC027682.3, MRPL57, C1S, ENSG00000184220, BUD13, MIR205HG, H2AC25, SEPTIN9-DT, LMLN, UBC, MCRIP1, KIF9, PARGP1, RNMT,
USP42, AL359706.1, SNRNP27, SUSD1, DCAF6, HMGCS1, ZNF234, TAPBPL, ZNF34, TRAM2-AS1, KANK1, ENSG00000233275, VMA21, ENSG00000256721, SNORA80B, C11orf24, SMASR, OIP5-AS1, YPEL5, MIR345, RAI14, ENSG00000251396, RNA5SP283, FASTKD3, AC005696.1,
HAUS5, COX15, C1orf52, ENSG00000279363, EYA2-AS1, PPP1R10, TWSG1-DT, APLN, RNF182, TRAPPC2B, PPIL2, CMTM7, FST, PPP2R5A, MRPS10, TMEM42, PIGO, ENSG00000228043, MTRF1L, GAS5, ST6GAL2, AP2S1, SELENOS, TMEM106A, CRY2,
ENSG00000236107, C18orf32, ENSG00000248955, CARNMT1, RN7SL546P, SECISBP2, POU6F1, ARHGAP29-AS1, PRPS2, CTNND2, ENSG00000259687, AC069213.1, SIX2, SPHK1, CALHM2, GGTLC2, ENSG00000273084, USP39, EMSY-DT, SULT2B1, ARHGDIG, ERI1, RPS10, WDR62, LINC02982,
AGK-DT, BRF1, LINC00877, HSD17B8, SLC4A1AP, MIR6504, SBF2-AS1, DHRS13, ENSG00000280132, MAPK8IP3, RNA5SP429, RNU6-89P, ENSG00000258010, GPRC5A, TMEM200C, C19orf38, LOC105377155, C21orf58, PTPN13, ENSG00000249249, THAP2, SAP30BP-AS1, NUP98, MRPS18C, ERGIC1,
PPARGC1A, NLRP3, GOLGA4, PRKACB, FKRP, DELE1, JMJD8, AC078929.1, FBXW5, PCBD2, AKAP17A, CFAP418, TMEM214, SLC30A7, LINC01550, AC135371.1, BCL3, PRKCZ, PHETA1, TLCD4, AC090630.1, VAMP1, SNORA7A, PCGF3-AS1, OSBPL6,
SEC22C, MICAL2, ENSG00000267452, VPS25, CTNNBL1, ENSG00000223475, FTO, AC135050.4, AC131934.1, C8orf33, RNF145, SYNJ2, TRNT1, RPS2, ENSG00000258290, NSUN5, DNAH8, TMEM170A, AP005899.1, LOC105372424, AC112219.2, TRAIP, ENSG00000246560, MALT1-AS1, SNORD95,
APLF, DCTN5, ZNF570, BMS1P4-AGAP5, STIMATE, MTHFD1L, TOM1, ING2, KPNA5, ENSG00000267395, ZMYM6, APTX, SLFN13, IFITM2, ENSG00000263020, ADPRHL1, ENSG00000279965, LINC01411, ENSG00000248873, CYB5R4, AIG1, ENSG00000237352, ATP5MC2, NYAP1, NRG1,
GNAS-AS1, ENSG00000231136, GAR1-DT, DYRK2, TMX3, ZNF222, MVK, TMEM161B-DT, AL049874.3, EPB41L5, FCMR, VWC2L, GLCCI1, AL356310.1, ZNF326, SLC50A1, ENSG00000276362, ENSG00000281311, SLC26A2, PQBP1, TUT4, FIP1L1, PRSS8, EPM2A, AC123595.2,
AC090360.1, AC007879.4, SPATA13, ACLY, CCDC97, CEP43, ENSG00000262633, KDR, ATL1, PLS3, ENSG00000228948, SLC19A2, TEX264, ENSG00000229815, APBA1, RANBP10, PDZD2, ARTN, LYRM4, AC092279.1, ADIPOQ, MEOX1, MGAT4A, MTND4P6, TUBGCP3,
AL353651.1, RHOG, RMDN1, SNAI3-AS1, TIMM22, PIGK, AL353708.3, TBCD, SPINT2, MT-ND3, CEP350, DHX30, RNU6-821P, ENSG00000230964, FAM86B1, SRGAP2, VPS51, TMEM63C, SPAG9, DIS3L-AS1, AL355073.1, LINC02540, MIPEPP3, ENSG00000231468, AKR1B1,
C8orf48, ENSG00000234811, ADAP1, DSN1, STK25, SH2D2A, SLBP, ENSG00000222895, TMEM177, RGL1, RNU6-2, VWA3B, C1orf56, UNK, ARL8B, RAET1E-AS1, SCP2, LEF1-AS1, AKNAD1, PCNX4-DT, ADPRS, NEPRO-AS1, ZC3H14, P4HA1, EIF4EBP2,
ENSG00000271412, NUTM1, CNKSR3, FMC1, RNU6ATAC34P, TRADD, HSPA2, TIGD7, CRTC3, TRIM36, ENSG00000279314, LINC02706, MICU2, TYSND1, BAX, ENSG00000271192, RP9, ENSG00000258048, MTHFR, RNF128, ASH2L, MTTP, SLC9A3-OT1, TENT5C, PCDHGB7,
IMP3, HERC1, NDUFC2-KCTD14, CPSF3, ENSG00000272980, B3GALT4, AL451085.1, LINC01291, TMEFF2, ENSG00000277922, ABCC9, ENSG00000236936, COMMD6, PRRT3-AS1, TSC2, ALG14, ENSG00000231294, SHROOM1, CCDC18, RNF19B, F12, RUFY2, LCMT1-AS1, H2BC26, IQCK,
SCRIB, AC025287.3, MAN2A1, LGALS8, TRIM24, ENSG00000235371, CCDC92, IGLV3-21, LRSAM1, MIR6779, SCN1B, HECTD1, MIR6790, FBN1-DT, SLC8A1, MIR4754, SLF1, RPP21, RPSAP43, ZNF816, CENPM, LOC124900320, AC009720.1, ALOX15B, SVIP,
MIR193BHG, MIR5699, ZNRF3, TRIR, AK9, MIR6780A, LINC01149, AP2M1, GRSF1, TMEM18, ZNF207, TREM1, MSR1, FGD4, LOC105373346, SPARC, ZNF407, LCEP1, IPMK, CDC73, UQCRC2, RABGGTA, MIR3936, P4HTM, ITGA3,
Z99572.1, RRP7A, GREB1, ELOVL5, B3GALNT1, C5orf34, AL359878.1, LINC01108, DLGAP1-AS6, MIIP, ENSG00000182057, STK36, FRMD6-AS1, MICU1, TUT7, RFK, NONO, PNRC1, CISD3, COA8, CDCA3, ENSG00000273129, SKIC8, EPS15L1, AC022034.4,
NAP1L3, RABL6, CRACR2A, ITGB1-DT, MORF4L1, NAA35, SNAPC2, WDR46, NHEJ1, ABCG2, INPP4B, ATXN7L3B, LINC01275, ITPRID1, DUS4L, CR1L, SLC67A1, ENSG00000224897, PARP14, RASSF6, ST13P4, ERLEC1, ZBTB17, MBTPS1, ENSG00000257221,
CIDEC, PMAIP1, RPL21P18, GPR27, PSEN1, TMC1, CPT2, AC037486.1, RNA5SP185, COA6, AP005202.1, PDE1B, RCAN2, AL137798.1, TRD-AS1, PHF13, DNAJB2, MPHOSPH9, PFKM, NCAPG2, ATF7IP, CIB4, ATP2A2, CNOT12, ANKRD49,
RNF187, LARP4B-DT, NCF4, CLDN4, AQP5-AS1, SRD5A3-AS1, CD151, PPM1B, MIR5588, TMEM125, TBCB, ANAPC1, KRT18, PELP1-DT, C3, SNX6, ARMC7, SSTR5-AS1, DENND4A, LIMS1, TPD52, ENSG00000182921, AC112236.2, ENSG00000259315, ENSG00000276302,
MIR7153, H3C11, CFAP68, PGM5P2, LOC124903523, RPL27P10, PIKFYVE, METTL4, LRRC42, ARHGAP21, NUDT7, NIPSNAP3B, TNFSF9, TBC1D2, NUP210, LINC01779, SMIM15, ENSG00000226853, ENSG00000270607, UBE2D3, ACTMAP, ENSG00000274269, SLC5A4-AS1, ATP6V1G1P5, SRD5A3,
CEP19, CAMTA2, PRELID3B, JAGN1, ZNF33B, MRPS5, ENSG00000273025, TTC9C, TPBG, ENSG00000225240, UHRF2, PPP1R12B, CREB3L1, MTSS1, HIRA, WDR6, DNAAF4, KANSL2, LOC105370781, UBAP2, RAB2A, MIR1289-1, PDGFA, TYW2, PIK3IP1,
MIR7-3HG, HNRNPA0, CCDC146, DDX5, AC145207.2, VPS26C, LOC107986453, LINC02608, ENSG00000233483, FUS, MESD, AP000317.1, ELP4, RMRP, HS3ST3A1, EPS8L1, RNU6-304P, ACD, ZNF354B, CXXC4, MANEA-DT, PHPT1, UNC5CL, EXOC3, MTR,
SLC48A1, ASB7, AC004080.1, SNX33, DUSP14, DGKH, PROCR, POLD3, WDR33, C18orf54, HELLS, STK32C, MRPL58, AL096814.1, SNRPB2, ENSG00000266304, YWHAQ, ABHD5, LOC124902629, TRAPPC5, TAX1BP3, SPATA1, GLUD1, ENSG00000236491, EFCAB11,
FRAT2, CIMAP1B, LPCAT3, AC087623.1, CFAP97, ZKSCAN2-DT, AC098850.2, ENSG00000267475, GULP1, LINC01359, DLX4, VCP, DDX11-AS1, SUGP2, RNA5SP324, JUN, GMPPA, GSK3B, ZNF710, LINC02665, MIR6739, AL138885.2, ENSG00000263873, KIN, MIF4GD-DT,
AC048341.2, ENSG00000250061, WWTR1, EIF5B, SMARCA4, TGFBR2, NAV2, SLC25A36, GIT2, SHROOM3, SCN8A, FSCN1, PDAP1, SIGMAR1, ZNF786, ZNF410, AC004870.4, EHD1, APEH, TFIP11-DT, ERN1, PTRH1, SPAG5, COQ8A, ENSG00000197099,
MIRLET7IHG, AC023509.3, LINC02328, GNB5, AGPAT1, MTOR, RAB11FIP2, SDSL, TRIM65, EXT2, STARD10, LOC124900268, RNPS1, DEAF1, CABP1, PLA2G4E-AS1, H3P29, PCMT1, MT-ND4L, AC010487.3, AC013480.1, FAM50B, MIR6124, CARD8, AC008403.3,
ENSG00000255575, WDR25, LRRC56, CYYR1-AS1, SMG8, RNF32-DT, UBR5, ISG20, RN7SL440P, PPAN, ADAM12, CC2D1B, MARCHF3, SNORD70, WASHC2C, LOC100420647, NXN, PHB1, ENSG00000232298, ENSG00000272801, CNTRL, STC1, ZNF227, ENSG00000258311, RBBP8,
G0S2, MBNL1-AS1, HMGB3P22, PHKA2, FALEC, METTL22, RN7SL636P, AC245052.1, FANCL, IDH1, TERB1, HOXA9, PDIA3, IRF2, PLEKHM1, AUNIP, XTBD1, H2AC21, TMCO1, LINC00607, ANAPC5, CD82, LINC01179, AC134775.1, GARIN5A,
COA3, ANO8, SEC61B, FZD4, PCM1, TM7SF3, DENND11, LOC389199, LOC389602, RALGPS1, BORCS7, RFESD, CDKN2AIP, DBT, C1orf220, TMEM63A, ENSG00000271576, CENPF, SPIN3, SMCR8, TMEM43, PLEKHA8, ERCC5, STX17, SEMA3D,
KCNG1, CDC42EP3, MIR3613, GNAQ, HSPA12A, STMN1, MACROD1, SERPINI1, FBXL12, WDFY4, OR7E14P, CCDC150, AC044839.2, PARPBP, MRPL39, NCAPD2, CDK14, ERLN, ENSG00000253181, ERCC6L2-AS1, AC026191.1, ENSG00000260007, PSKH1, PUM3, SPATA12,
NIFK-AS1, ENSG00000263809, MEF2C, RANGRF, BMP8B, AC010997.5, ENSG00000234261, ATF7-NPFF, TENT5C-DT, LOC100130602, GALC, CD9, RNU6-951P, ZNF775, MAP4K2, TRABD-AS1, RNU6-442P, DNAJC9-AS1, ENSG00000267699, SOS1, MTUS1, ALKBH3-AS1, LOC100131441, STK11IP, TMEM150A,
CTIF, ETS1, ENSG00000235501, ENSG00000224312, GRK3-AS1, ZNF8, MEPCE, RNU4ATAC16P, ZSWIM2, AC007849.1, ZNF747-DT, RABEPK, NPTN, ERP27, GNAI1, NRDE2, ACTR2, KRABD5, SNX7, ENSG00000248846, NCEH1, RPS6KA1, RPS26, RPRD1B, ARHGEF2,
LINC02851, RGS2, SLC12A9-AS1, COL17A1, MIR532, TRMT44, ARL6IP1, ZNF221, LINC02987, MRPL49, BACH2, PTCD3, TEX30, ENSG00000259080, LKAAEAR1, MCOLN1, EGLN1, PPIB, ENSG00000233117, RHEX, PTGES2, UROS, ENSG00000263963, ENSG00000232104, ENSG00000226604,
KCTD17, ENSG00000224505, TWSG1, ENSG00000280040, ZNF713, ANAPC16, ENSG00000249986, METAP1D, AIFM1, RN7SL809P, HRH1, AC131235.3, ENSG00000233723, SLAIN2, COQ10B, ENSG00000230185, ENSG00000205794, ENSG00000279590, ABI1, TMEM127, RRM2B, MTA3, AC104123.1, TRIM14, ENSG00000230866,
PRR7, ENSG00000277602, HSF2BP, ENSG00000259215, NLGN1, RPL18, CCDC88A, ZFP57, DUSP15, RPSA, TRO, SEC61A1, SGTA, PHKG2, TBILA, MRPS30-DT, ENSG00000257052, ENSG00000259354, HOOK2, RAB11FIP3, AC091185.1, F2R, PRUNE1, ADAMTS6, DDX41,
ID3, IRAK1, CUL9, IFI16, CEP152, NOX5, HOXD1, OPN3, LOC124904522, GNB4, PCDHGA12, FLRT2, UBE2G2, ZBTB37, CYSTM1, ENSG00000281010, EIF4A1, ENSG00000233143, TTC39C, MIR4289, GRAMD1A, ZBTB26, NOG, SLC35H1, GLOD4,
LOC124904890, AC024028.1, AQP7, ARAP2-AS1, FKBP10, SRSF9, ENSG00000279450, CEP131, ENSG00000248138, GKAP1, PTPRG, TTLL13, ENSG00000264668, GMPR2, ENSG00000267561, FBH1, ENSG00000272086, HAUS3, EFHD2, SYNPO2, SUPT20H, PTPN11, ENSG00000269054, ENSG00000274836, CLN8,
NUTF2, TUBGCP5, TNIP1, DLG4, WDR19, TMEM39B, ENO2, ZNF248, DCLK1, SLC7A8, PEX11A, C19orf53, FA2H, ZNF483, TIAM1-AS1, EPB41, BCKDHA, AP005137.2, ENSG00000196096, BRCA2, AHCY, VPS37B, AC105177.1, EXOC3L4, ANKRD39,
ENSG00000231762, ENSG00000260213, RRP1B, EXOG, POLR3GL, CCDC7, MIR5091, RDM1P5, MIR6737, MRPL41, IL1R1, LOC101929609, ENSG00000266865, ENSG00000234927, ENSG00000250658, SUPT5H, ATPAF2, TMEM37, RBKS, RALBP1, TIGD2, ADH5, TMEM231, RAB31, RNU6-83P,
ATP5MK, HCCS, MIR5094, LOC107985532, LOXL2-AS1, LSS, SYNJ1, RFX3, PELI3, SOCS2, CCKBR, MIR6853, ENSG00000259827, CAB39L, WDR89, ENSG00000229647, DSTYK, IPO13, CYP2U1, GIPC2, AC087752.3, LOC105372705, LOC105370024, MIR4516, MIR3972,
TMEM200B, ETHE1, KDM1A, SEC23IP, ATP6V1B2, MIR4638, LMX1B, IMP3P1, LMO7, NOCT, IL21R, MLST8, ENSG00000279010, ENSG00000270024, SLC35D4, ENSG00000238266, CDC7, WDPCP, PPP1R3E, DIS3L, S100A3, TCEA2, POLE2, ZNF557, LRIG2-DT,
RDH10, LIFR-AS1, BRSK2, WFDC21P, RAET1L, PRCC, LOC124900270, KCTD20, TRIM23, TRAV38-2DV8, TRIDDENT, CD34, AOPEP, PRADC1, DPH6, ACO1, ZNF141, NFYC, LOC105274304, LONRF1, ENSG00000275688, TSLIG3B, DPPA3P6, CYP4B1, STARD4,
SELENBP1, GATA3, PKD1, MRPS35, ARAF, AP001021.3, AL357314.1, GTF3C2-AS1, ERRFI1, RAB12, TMEM256, SYTL1, SYT8, GPC4, RPL15, FITM2, EPN3, ENSG00000260430, MRPS9-AS1, MDC1, BBS10, AC025437.5, DUX4L45, MIR6089, CYP51A1-AS1,
RNF10, CPOX, RNF216P1, CA14, IFNAR2, ITM2C, WBP2, TOMM5, SLC22A4, PRLR, MLF1-DT, HACD3, ETAA1, ARPC4-TTLL3, LPAR6, UFL1, MIGA1, SEPTIN7P2, ENSG00000254065, EMC1-AS1, MFF, NATD1, SOD1, NOX4, MANF,
HMBS, INO80B, SLC17A8, CILP, TSACC, OLFML1, SH2D7, ZNF14, TNS2, AL031432.3, MCEE, LAMTOR3, VWA7, ATF5, LRP11-AS1, FANCG, ENSG00000233473, MCM7, NSMCE1, NOL7, ENSG00000226419, AC113346.1, MRPL12, INSIG2, TIGD4,
AC134043.2, AAMDC, YJU2B, LINC01133, PSMA4, NPM3, ABHD10, KIAA1143, PRICKLE2, PYCR3, NME6, KRT19, ABCA8, MYO1A, KLHL12, SYNGR1, GNE, SLC27A6, DROSHA, QSOX2, ATN1, CENPK, RBM15, FBXO36, CSNK2B,
UBASH3B, ENSG00000279641, KRCC1, PDGFRB, IARS1, IQGAP2, TUBA1B, ATP6V1G2-DDX39B, RELT, MAP3K13, DHX33, ZBTB6, PDE2A-AS1, RHBDF1, GLRX2, STRA6, PNPLA7, CCDC82, STARD7, ENSG00000279742, ENSG00000215838, ENSG00000244036, ZNF41, AP001267.4, BOLA3,
YWHAH-AS1, CLU, THOC1, LOC124904802, CPB2-AS1, AL360268.2, CCNC, VPS37C, RNU4-37P, SLC43A3, AC074032.1, NIPAL3, RPS21, AC024451.4, USE1, LOC100507250, GAK, PDK1, CDC14A, FBXO5, PFDN1, AC108002.1, UCK1, ZNF579, PEG10,
SLC35F6, ATP6V1F, ENSG00000280233, NFKBID, SNORD84, AC118755.1, MAPK7, TRIQK, DPM1, EFCAB14, CASP6, ENSG00000269921, KCNN2, DSG2, WBP11, PDZD11, LOC105372753, ZNF460, ARHGAP32, PIK3C2B, A2M-AS1, SSTR5, TMEM208, GADL1, RPS9,
ENSG00000255507, BST1, LINC02253, ENSG00000280331, APBB3, BTF3L4, ENSG00000259060, XRCC5, ABCD3, UBE2D4, NXF1, PRANCR, CCDC90B, U2SURP, UBXN8, SYNRG, ENSG00000226121, NDOR1, PSMD11, VANGL1, ATG5, YJU2, EEPD1, PLBD2, MBD6,
TSPAN5, VNN3P, GPR176-DT, TBC1D19, TUBAP4, ENSG00000246889, AC016738.1, CALM1, MT-ATP6, CPSF7, LRRK1, CAGE1, AC011891.2, LOC391092, HSD17B12, PACRG-AS1, ITGAM, LOC101927269, ARSB, HSDL2, PAQR5-DT, KHDRBS3, ASH1L, RPS20P23, NFIB-AS1,
HSD3B7, TIMM23, GRN, AC087289.2, ZDHHC23, DDHD1-DT, UNC119B, COQ5, AC004156.1, BHLHE40-AS1, RPGRIP1L, LOC105370103, PPIF, ITIH3, ATP5F1D, CLPX, NRAV, PGAP1, GAB2, HGS, RNF6, IGFLR1, ENSG00000213904, CHLSN, ENSG00000274245,
AC008406.3, HRAS, TM4SF19, FUNDC1, RNF8, JUP, SLC38A2, SUPT7L, USP45, MYO10, AC092265.1, MRPL20, FCHO2, ZNHIT3, CD83, PSMD12, RNU6-884P, GSTO2, ENTPD1-AS1, ENSG00000258924, NEDD1, LINC00552, ENSG00000277357, TCTN1, PKN3,
ICMT, RASSF2, TMEM191A, NAV2-AS4, HSF1, MNMIP1, PSTK, KCTD10, HSPA1L, ZSCAN32, PROCA1, RPL19, GIPC1, PRR4, ENSG00000251604, AHDC1, BYSL, SLC7A1, STK11, CIAO3, CCDC25, EAF2, C11orf68, GPS2, PFKFB2,
HMGN1, CLCN3, MAP3K7CL, ENSG00000273184, OSBPL1A, STBD1, TNNT2, ATP13A3, RELL2, MAP2K4, NIFKP2, TMEM181, RNU6-570P, AL117332.1, LZTR1, PIK3R4, ARHGEF12, ENSG00000266373, KMO, MIR301B, BTRC, MARCHF5, PRDM10-DT, RPL30, HOXA11-AS
